Organism: Mus musculus
Source: Gene Ontology annotations
Aspect: biological process
Evidence codes: ISO sequence orthology

Genes annotated directly (1):
- Pnlip (pancreatic lipase): involved in, ISO

Further genes annotated to more specific terms (1):
- Lmf1 (lipase maturation factor 1)

GO term: positive regulation of triglyceride lipase activity
Any process that increases the activity of triglyceride lipase.
Identifier: GO:0061365
Synonyms: positive regulation of TAG activity
Parent terms: is a positive regulation of lipase activity
Child terms with annotated genes: positive regulation of lipoprotein lipase activity (1)
